cyclin D3-CDK6 complex
Canis lupus familiaris, Gene Ontology annotations

A protein complex consisting of cyclin D3 and cyclin-dependent kinase 6 (CDK6). Cyclins are characterized by periodicity in protein abundance throughout the cell cycle. Cyclin-dependent kinases represent a family of serine/threonine protein kinases that become active upon binding to a cyclin regulatory partner.

Identifier: GO:0097133
Parent terms: is a cyclin-dependent protein kinase holoenzyme complex
Aspect: cellular component
Evidence codes: IEA electronic annotation

Genes annotated directly (2):
- CCND3 (cyclin D3): part of, IEA
- CDK6 (cyclin dependent kinase 6): part of, IEA
